Cell type: Paraxial mesoderm cell, Endoderm
Species: Mus musculus
Database: CellMarker 2.0
Cell Ontology: CL:0011007
Papers: Single-cell patterning and axis characterization in the murine and human definitive endoderm. Cell research 2020 (PMID 33106598)
Tissue: Endoderm
Condition: normal

Marker genes (2):
- Msgn1 (mesogenin 1): experiment (PMID 33106598)
- Fgf4 (fibroblast growth factor 4): experiment (PMID 33106598)
